Organism: Homo sapiens
Source: Harmonizome dataset HMDB Metabolites of Enzymes
Set type: metabolite
Association: protein-metabolite associations by manual literature curation
Measurement: association by literature curation

Genes (12):
ALAD HMBS COX15 PPOX UROS ALAS2 FECH BLVRA UROD HACL1 CPOX ALAS1

Gene set: Formyl-CoA
An acyl-CoA that results from the formal condensation of the thiol group of coenzyme A with the carboxy group of formic acid. (Chemical Entities of Biological Interest Ontology, CHEBI_15522)
Link: http://www.hmdb.ca/metabolites/HMDB03419
